BCL2 (Homo sapiens): relations recorded in curated interaction databases

BCL2 interacts with ABCB1 (BioGRID) [PMID 33961781]; ABCD1 (BioGRID) [PMID 33961781]; ACBD5 (BioGRID) [PMID 33961781]; AMBRA1 (IntAct/BioGRID) [PMID 21358617]; ANKLE2 (BioGRID) [PMID 33961781]; APP (IntAct) [PMID 32814053]; ATF2 (BIND) [PMID 15546613]; ATG12 (BioGRID) [PMID 22152474]; ATP2A2 (HPRD) [PMID 9788433]; ATP2A3 (BioGRID) [PMID 9788433]; AVEN (BioGRID) [PMID 10949025]; BAD (BIND/IntAct/BioGRID/HPRD) [PMID 7834748, 8929531, 9130713, 9305851, 9388232, 9463381 and 9 more]; BAG1 (DIP/BioGRID/HPRD) [PMID 7834747, 9305631]; BAG3 (BIND/BioGRID/HPRD) [PMID 11513873, 11527400, 23341456]; BAG4 (BIND/HPRD) [PMID 11527400]; BAK1 (IntAct/BioGRID/HPRD) [PMID 9463381, 11728179, 14980220, 20836993, 26004684, 32064756]; BARD1 (BioGRID) [PMID 26022179]; BAX (BIND/IntAct/DIP/BioGRID/HPRD) [PMID 8358790, 9111042, 9115213, 9130713, 9388232, 9463381 and 24 more]; BBC3 (BIND/IntAct/BioGRID/HPRD) [PMID 11463392, 15574335, 15694340, 16697956, 17289999, 26431330 and 1 more]; BCAP31 (IntAct/BioGRID/HPRD) [PMID 9334338, 31206022]; BCL2L1 (IntAct/DIP/BioGRID/HPRD) [PMID 7937747, 11583631, 12137781, 14980220, 18835031, 26186194 and 2 more]; BCL2L10 (BioGRID/HPRD) [PMID 9878060, 11278245]; BCL2L11 (BIND/IntAct/BioGRID/HPRD) [PMID 9430630, 9731710, 14517273, 15694340, 15899854, 16301744 and 14 more]; BCL2L12 (IntAct/BioGRID) [PMID 29749471]; BCL2L14 (HPRD) [PMID 11054413].
BCL2 interacts with BCLAF1 (IntAct/HPRD) [PMID 10330179, 23541952]; BECN1 (IntAct/DIP/BioGRID/HPRD) [PMID 9765397, 16179260, 17446862, 18641390, 19050071, 19180116 and 46 more]; BECN2 (IntAct) [PMID 23954414]; BFAR (BioGRID/HPRD) [PMID 10716992]; BID (BIND/IntAct/DIP/BioGRID/HPRD) [PMID 9463381, 9727491, 12624108, 15520201, 15574335, 15694340 and 4 more]; BIK (BIND/IntAct/DIP/BioGRID/HPRD) [PMID 8816500, 9130713, 9463381, 9488477, 12853473, 15694340 and 5 more]; BLID (BioGRID) [PMID 20400521]; BLK (BioGRID/HPRD) [PMID 9525867]; BMF (BIND/IntAct/BioGRID/HPRD) [PMID 11546872, 15694340, 16697956, 17289999]; BNIP1 (BioGRID/HPRD) [PMID 10217402]; BNIP2 (IntAct/BioGRID/HPRD) [PMID 7954800, 10381623, 12901880]; BNIP3 (IntAct/BioGRID/HPRD) [PMID 7954800, 10381623, 10625696, 23504944]; BNIP3L (IntAct/BioGRID/HPRD) [PMID 9973195, 10467396]; BNIPL (BIND/BioGRID/HPRD) [PMID 12901880]; BRCA1 (IntAct/BioGRID) [PMID 21444675]; BRD4 (BioGRID) [PMID 31594641]; CALR (IntAct) [PMID 21139567]; CAPN2 (BioGRID) [PMID 12000759]; CASP3 (BioGRID/HPRD) [PMID 11752215, 11948397]; CASP8 (IntAct/BioGRID/HPRD) [PMID 11406564, 16183855]; CDK1 (BioGRID) [PMID 9668078, 11326318, 11774038]; CDK2 (BIND/BioGRID/HPRD) [PMID 15619620]; CDK9 (BioGRID) [PMID 31594641]; CHUK (BioGRID) [PMID 22262057]; CISD2 (IntAct/BioGRID) [PMID 20010695].
BCL2 interacts with CPT1A (HPRD) [PMID 9070836]; CRYAB (BioGRID) [PMID 20841355]; CUL4A (BioGRID) [PMID 30945288]; CYCS (HPRD) [PMID 10622714]; DDX39A (BioGRID) [PMID 32393512]; DYNLL1 (BioGRID) [PMID 10198631]; E2F1 (BIND) [PMID 11799066, 11799067]; E2F4 (BIND) [PMID 11799066, 11799067, 15525513]; ERN1 (IntAct) [PMID 16645094]; FAIM2 (BioGRID) [PMID 26582200]; FBLN1 (IntAct) [PMID 16642033]; FKBP8 (IntAct/BioGRID/HPRD) [PMID 12510191, 15733859, 15905180, 15990872, 17379601, 17942410 and 1 more]; GALNT10 (BioGRID) [PMID 33961781]; GHITM (BioGRID) [PMID 33961781]; GIMAP5 (BioGRID) [PMID 16509771]; HIF1A (BioGRID) [PMID 20668552, 23836782]; HNRNPD (BioGRID) [PMID 14769789]; HRAS (HPRD) [PMID 10490827]; HRK (BIND/BioGRID/HPRD) [PMID 9130713, 15694340]; HSP90AA1 (BioGRID) [PMID 20668552, 21543763]; HSPA1A (BioGRID/HPRD) [PMID 10354271]; HSPA1B (BioGRID/HPRD) [PMID 10354271]; HSPA7 (BioGRID) [PMID 10354271]; HSPA9 (IntAct) [PMID 21139567]; IKBKB (BioGRID) [PMID 22262057].
BCL2 interacts with IKBKG (BioGRID) [PMID 17363905]; IRS1 (BioGRID) [PMID 10679027]; IRS2 (BioGRID) [PMID 10679027]; ITM2B (BioGRID/HPRD) [PMID 12082633]; ITPR1 (BIND/IntAct/DIP/BioGRID/HPRD) [PMID 15613488, 16179951, 19706527]; ITPR3 (BioGRID) [PMID 15613488]; JUN (BIND) [PMID 15546613]; KEAP1 (BioGRID) [PMID 30126895]; KRAS (BioGRID/HPRD) [PMID 10490827, 19433448]; LMNB1 (HPRD) [PMID 12624108]; LRPPRC (BioGRID) [PMID 23822101]; LRRK2 (IntAct) [PMID 25446991]; MAPK1 (IntAct/BioGRID/HPRD) [PMID 15225643]; MAPK11 (HPRD) [PMID 11495898]; MAPK14 (HPRD) [PMID 11495898]; MAPK3 (HPRD) [PMID 10677502]; MAPK8 (IntAct/BioGRID/HPRD) [PMID 10567572, 15733859]; MAT2A (BioGRID) [PMID 26416353]; MCL1 (IntAct/DIP) [PMID 7937747, 21139567]; MDM4 (IntAct/BioGRID) [PMID 19521340, 24445145]; MEX3D (BioGRID) [PMID 14769789]; MFF (BioGRID) [PMID 33961781]; MOAP1 (BIND/BioGRID/HPRD) [PMID 11060313]; MTHFR (BioGRID) [PMID 33961781]; MTMR4 (BioGRID) [PMID 33961781].
BCL2 interacts with MYC (BIND/BioGRID/HPRD) [PMID 15210690, 15856024]; NDRG1 (HPRD) [PMID 12019168]; NLRP1 (IntAct/DIP/HPRD) [PMID 17418785, 19223583]; NMT2 (IntAct/BioGRID/HPRD) [PMID 16530191]; NR3C1 (BioGRID) [PMID 35124280]; NR4A1 (IntAct/BioGRID/HPRD) [PMID 14980220, 16434970, 18835031]; NR4A3 (IntAct) [PMID 30455429]; NRAS (HPRD) [PMID 10490827]; PARP1 (BioGRID/HPRD) [PMID 11790116]; PEX3 (BioGRID) [PMID 33961781]; PIK3C3 (DIP) [PMID 19050071]; PIN1 (BioGRID/HPRD) [PMID 11326318, 11988841]; PKMYT1 (BioGRID/HPRD) [PMID 11326318, 33961781]; PMAIP1 (IntAct/BioGRID/HPRD) [PMID 10807576, 15694340, 21454712]; PML (BioGRID/HPRD) [PMID 15231068]; POLR2A (BIND/BioGRID) [PMID 15899964, 31594641]; PPARA (BioGRID) [PMID 26556865]; PPID (BioGRID) [PMID 19228691]; PPIF (IntAct) [PMID 19228691]; PPP1CA (IntAct/BioGRID/HPRD) [PMID 11390485, 17274640]; PPP1CB (IntAct/BioGRID) [PMID 17274640]; PPP1CC (IntAct/BioGRID) [PMID 17274640]; PPP2CA (IntAct/BioGRID/HPRD) [PMID 9852076, 15225643]; PPP2R5A (BioGRID/HPRD) [PMID 11929874]; PPP3CA (BioGRID/HPRD) [PMID 9109491, 19706527].
BCL2 interacts with PPP3CC (BioGRID) [PMID 15757646]; PPP3R1 (IntAct) [PMID 15757646]; PRKACA (HPRD) [PMID 11158204]; PRKCA (HPRD) [PMID 9738012]; PRKN (BioGRID) [PMID 20889974, 32929329]; PRUNE2 (BioGRID) [PMID 25611382]; PSEN1 (BIND/BioGRID/HPRD) [PMID 10521466, 15905180]; PSEN2 (BioGRID) [PMID 15905180]; PTK2 (HPRD) [PMID 10417825]; PXN (HPRD) [PMID 10417825]; PYCARD (IntAct) [PMID 17418785]; RAD9A (BioGRID/HPRD) [PMID 10620799, 18794804]; RAF1 (BioGRID/HPRD) [PMID 8929532, 12488548, 15849194]; RB1 (BIND) [PMID 12391156]; RBL2 (BIND) [PMID 15525513]; RGPD2 (BioGRID) [PMID 33961781]; RHEB (BIND) [PMID 9130713]; RNF183 (BioGRID) [PMID 29507230]; RRAS (BioGRID/HPRD) [PMID 8232588]; RTL10 (IntAct) [PMID 23055042]; RTN3 (BioGRID) [PMID 17191123]; RTN4 (BIND/BioGRID/HPRD) [PMID 11126360, 17191123]; SEPTIN4 (BioGRID) [PMID 29020630]; SERPINB8 (BioGRID) [PMID 15231068]; SF1 (HPRD) [PMID 8668206].
BCL2 interacts with SIVA1 (IntAct/BioGRID) [PMID 14739602]; SMN1 (BioGRID/HPRD) [PMID 9389483]; SMN2 (BioGRID/HPRD) [PMID 9389483]; SOD1 (IntAct/BioGRID/HPRD) [PMID 15233914, 32814053]; SPHK2 (BioGRID) [PMID 28682313]; SPNS1 (IntAct/BioGRID/HPRD) [PMID 12815463]; SQSTM1 (BioGRID) [PMID 23564079, 25311206]; TAF1 (BIND) [PMID 15899964, 15988478]; TAP1 (BioGRID) [PMID 33961781]; TMBIM6 (BIND/BioGRID/HPRD) [PMID 9660918, 33961781]; TMEM259 (BioGRID) [PMID 33961781]; TNIP2 (BioGRID) [PMID 27609421]; TOMM20 (BioGRID/HPRD) [PMID 9119086, 33589622]; TP53 (IntAct/BioGRID/HPRD) [PMID 12667443, 16443602, 19521340, 21597459, 21624955, 23316052 and 2 more]; TP53AIP1 (BioGRID) [PMID 12019168]; TP53BP2 (IntAct/DIP/BioGRID/HPRD) [PMID 8668206, 18719108]; UBE2I (BioGRID) [PMID 26416353]; UVRAG (DIP) [PMID 19050071]; VDAC1 (IntAct/DIP/BioGRID) [PMID 9843949, 19706527]; VIRMA (BioGRID) [PMID 29507755]; VRK2 (IntAct) [PMID 16963744]; XIAP (BioGRID) [PMID 29020630]; XXYLT1 (BioGRID) [PMID 33961781]; ZBTB17 (BIND) [PMID 15856024].
BCL2 is in a complex with BAD (IntAct) [PMID 14634621, 14681455]; BBC3 (IntAct) [PMID 14634621, 14681455, 25618543]; BCL2L11 (IntAct) [PMID 14634621, 14681455, 25618543]; BECN1 (CORUM) [PMID 16799551]; BFAR (CORUM) [PMID 10716992]; BID (IntAct) [PMID 14634621, 14681455]; CALM1 (CORUM) [PMID 15990872]; CALM2 (CORUM) [PMID 15990872]; CALM3 (CORUM) [PMID 15990872]; CASP8 (CORUM) [PMID 10716992]; CISD2 (CORUM) [PMID 20010695]; FKBP8 (CORUM) [PMID 15990872]; PIK3C3 (CORUM) [PMID 16799551]; PIK3R4 (CORUM) [PMID 16799551]; TP53 (CORUM) [PMID 12667443]; UVRAG (CORUM) [PMID 16799551].